Aortic Valve Disease
Homo sapiens, miEAA, HMDD precursor

microRNAs (2):
hsa-mir-204 hsa-mir-486-1
